# tRNA acetylation

Organism: Bos taurus
Source: Gene Ontology annotations
Aspect: biological process
Evidence codes: IBA biological aspect of ancestor; IEA electronic annotation

The modification of tRNA structure by addition of an acetyl group to tRNA. An acetyl group is CH3CO-, derived from acetic [ethanoic] acid.

Genes annotated directly (1):
- NAT10 (N-acetyltransferase 10): involved in, IBA; IEA

Identifier: GO:0051391
Parent terms: is a tRNA modification; is a RNA acetylation
